mir-9784
Sus scrofa, miEAA, miRBase Family precursor

microRNAs (2):
ssc-mir-9784-2, ssc-mir-9784-1
